# MP:0003321 tracheoesophageal fistula

Organism: Mus musculus
Source: Enrichr library MGI Mammalian Phenotype 2017
Set type: genes associated with a phenotype

Genes (12):
- Dync2h1 (dynein cytoplasmic 2 heavy chain 1)
- Efnb2 (ephrin B2)
- Foxp4 (forkhead box P4)
- Fuz (fuzzy planar cell polarity protein)
- Nkx2-1 (NK2 homeobox 1)
- Nog (noggin)
- Pcsk5 (proprotein convertase subtilisin/kexin type 5)
- Qsox1 (quiescin Q6 sulfhydryl oxidase 1)
- Sox2 (SRY (sex determining region Y)-box 2)
- Sox4 (SRY (sex determining region Y)-box 4)
- Wdpcp (WD repeat containing planar cell polarity effector)
- Wdr35 (WD repeat domain 35)
